Organism: Canis lupus familiaris
Source: Gene Ontology annotations
Aspect: molecular function
Evidence codes: IBA biological aspect of ancestor; IEA electronic annotation; ISS sequence or structural similarity

Genes annotated directly (7):
- GRIN1: contributes to, IBA | enables, ISS; IEA
- GRIN2A: enables, IBA; IEA
- GRIN2B: enables, ISS; IBA; IEA
- GRIN2C: enables, IBA; IEA
- GRIN2D: enables, IBA; IEA
- GRIN3A: contributes to, IBA | enables, IEA
- GRIN3B: contributes to, IBA

GO term: NMDA glutamate receptor activity
A cation channel that opens in response to binding by extracellular glutmate, but only if glycine or D-serine is also bound and the membrane is depolarized. Voltage gating is indirect, due to ejection of bound magnesium from the pore at permissive voltages.
Identifier: GO:0004972
Synonyms: N-methyl-D-aspartate selective glutamate receptor activity; NMDA receptor
Parent terms: is a glutamate-gated receptor activity; is a voltage-gated monoatomic ion channel activity
